# blood platelet

Organism: Homo sapiens
Source: Enrichr library Tissue Protein Expression from ProteomicsDB
Set type: proteins with high abundance in a cell line or tissue by mass spectrometry
Resource: https://www.proteomicsdb.org/

Genes (301):
SEC14L5, WHR1, TNFRSF1A, MAGEF1, FBXO5, KIAA0319, FMN2, ZNF232, MYLK4, METTL2A, ANKRD13C, HEMGN, ING4, SACK1C, DGKG, VEGFC, TTLL9, GPRASP1, TRPV1, TCEAL7, SLC22A17, GABRA6, TMEM71, ADGRB3, TTC41P,
ZNF383, ZNF717, SOX14, LGALS12, NRIP3, MAGEA8, SLC4A10, SLC44A5, KCNRG, CACNA1E, CARINH, SERF1A, DALRD3, ZUP1, HES6, AVPI1, TMEM202, ZSWIM3, ZNF804A, PDIK1L, IL36R, ZNF684, TBX21, TPH2, WT1,
PRSS50, NCF1B, ILDR1, ZMAT1, GPR156, ZNF669, KCNJ14, NR1H2, SYT13, PPP1R17, IL4, ZNF729, TMEM132B, SGCZ, GPR149, GRIP2, XRRA1, OR5M3, USP21, ANKDD1A, TTL, CCNE1, MCF2L2, QTMAN, G0S2,
PTGDR, KCNK13, BRS3, ZNF282, JPH3, PIGQ, TUBE1, GIN1, ZBTB32, CHRNA1, RHOBTB1, HS3ST1, ZNF287, PCDHGB3, C12orf76, OR2F2, DACH2, HTR3C, COP1, FOXD2, TMCC2, PARM1, MIER2, IL24, SGPP2,
DNAJC14, GATA3, ZC3H12D, PTCRA, PTP4A3, ADGRF4, FOXP3, CCL7, SLA2, EYA1, POU5F2, BARHL2, SLC18A3, TMEFF1, PCMTD2, ZBTB41, DEFB125, OR5D13, RGS5, CIROZ, DCAF12L1, DCLK3, CENPL, UBTFL1, ADGRB1,
BATF3, MAGEH1, FAM47A, IGSF9B, PRTG, TNF, PPP1R26, TTC34, EVX2, FLRT1, KCNH5, CHST12, NXF3, CLEC2L, SLC25A53, TUBA3E, GRIN2B, SNCAIP, ZNF189, NLRP5, PCDHB3, RNF215, PLCE1, ZFP92, CLCN4,
RBPJL, TESPA1, GUCY1B2, NKX3-1, B3GALT2, TSPAN32, LHX1, LY6G6F, ABHD13, ATP8A2, RALGDS, SOCS6, ZSCAN29, PIK3R6, CCDC38, BHLHE41, LRIT2, SPRED3, PPP1R42, ZC3H12C, MYO3B, SULT6B1, E2F4, FICD, CD40LG,
F2RL3, ZNF750, GALNT9, CATSPER4, RAPGEF6, C1QL4, ZFPM2, MPL, TSPYL4, MIR9-1HG, ADAD1, TREML2, TIGD4, ZSCAN20, TMEM273, PCDH10, UBE2NL, CSRNP2, PHTF2, ZNF300, IFIT1B, SKI, ZNF718, CCL8, ERVMER34-1,
FEM1C, DEPDC4, SP5, TENT5B, HTR1A, ANKRD63, DGKH, OSTM1, HMGN2P46, ZNF726P1, TACR3, EFCAB7, USHBP1, GRIN1, RFX2, IHO1, ARRDC4, ZNF75D, ZNF471, FXYD6P3, SOX21, FKBP1B, ALMS1P1, CISH, TFEC,
FGF17, HELQ, ACSBG1, MMP24, DNAAF19, PDGFC, ANKRD34B, C1orf162, XK, FRAT1, NFE2L1, BMERB1, RIPK4, PRSS42P, RHOU, IL17C, ZNF227, CPEB3, TMEM225, BORA, SLC18A2, RBM12B-AS1, ADAM23, PIGB, C6orf141,
ZNF44, CDKN2D, CD1B, PCNX1, PCDH15, FRMD6-AS1, C11orf16, ZNF583, SHISA7, CYSLTR2, TOX3, GGNBP2, ANKRD16, KLHDC8A, C10orf88, TTC16, BACH2, SUSD3, C1orf141, MMP20, WDR38, ANKFN1, POU1F1, TYRP1, ST7L,
ZNF791, IL2RB, TDRD12, PCDHGB1, STUM, PCDHA5, ZBED11, GOLGA6L2, ZNF501, C1orf94, SCN8A, MFSD2B, OTUD1, ICOS, TPTE, QRFPR, LHFPL3, OR6K6, EIF4E1B, TEX13B, LINC02902, OGG1, NLRP3, SP8, NT5M,
ZNF57
